# negative regulation of neuron apoptotic process (GO:0043524)

Organism: Rattus norvegicus
Source: miEAA, GO Annotations indirect mature

microRNAs (39):
rno-miR-21-5p, rno-miR-138-5p, rno-miR-9a-5p, rno-miR-15b-5p, rno-miR-98-5p, rno-miR-206-3p, rno-let-7d-5p, rno-miR-1-3p, rno-miR-335, rno-miR-17-5p, rno-miR-494-3p, rno-miR-322-5p, rno-miR-31a-5p, rno-miR-155-5p, rno-miR-433-3p, rno-let-7e-5p, rno-miR-376b-5p, rno-miR-203a-3p, rno-miR-141-3p, rno-miR-29a-3p, rno-miR-145-5p, rno-miR-93-5p, rno-let-7a-5p, rno-miR-124-3p, rno-miR-140-5p,
rno-miR-26b-5p, rno-miR-150-5p, rno-miR-132-3p, rno-miR-200a-3p, rno-miR-29b-1-5p, rno-miR-27b-3p, rno-miR-212-3p, rno-miR-16-5p, rno-miR-10b-5p, rno-miR-134-5p, rno-miR-190a-5p, rno-miR-133a-5p, rno-miR-29b-3p, rno-miR-34a-5p
